Cell type: Tubular cell, Kidney
Species: Homo sapiens
Database: CellMarker 2.0
Papers: Tubular cell and keratinocyte single-cell transcriptomics applied to lupus nephritis reveal type I IFN and fibrosis relevant pathways. Nature immunology 2019 (PMID 31110316) | Urine Proteomics and Renal Single-Cell Transcriptomics Implicate Interleukin-16 in Lupus Nephritis. Arthritis & rheumatology (Hoboken, N.J.) 2021 (PMID 34783463)
Tissue: Kidney
Condition: normal

Marker genes (2):
- SPP1 (secreted phosphoprotein 1): experiment (PMID 31110316)
- LRP2 (LDL receptor related protein 2): experiment (PMID 34783463)
